Transcription factor: TBX4 (T-box transcription factor 4)
Species: Homo sapiens
Database: ChEA3 tissue library, circulatory
Content: genes co-expressed with the factor in samples of this tissue

Co-expressed genes (300):
FXYD3, SCNN1A, FHDC1, ACOXL, MBIP, ELF5, TTC39A, SEC14L4, ACADL, CTC-209L16.1, ATF7IP2, SCTR, MLPH, PIGR, RRN3P2, ENPP5, RP11-302F12.1, DUOX1, ADGRV1, CTD-3193K9.1, CFTR, RASGRF1, RP11-494M8.1, RP11-55K22.2, PGC,
GRHL2, RPS6P2, AC093826.1, MORF4L1P5, TPRG1, HAUS3, RP11-346C16.1, SPOCK2, AL645728.1, ASZ1, C4BPA, RPS20P21, GZMK, RPS27P25, RP5-837I24.5, AL049758.2, RP11-402P6.3, RP11-402P6.4, RPL17P2, ODCP, RP3-507I15.1, WFDC8, RPL23AP89, IGHVII-44-3, RP5-1106E3.1,
RP11-416H1.1, RPS20P24, AP001052.1, FAUP2, CTC-340A15.1, AL049794.1, RP11-346C16.4, CTD-2186M15.1, RP11-67P15.1, RP11-332E4.1, RP5-1052M9.1, CTD-2218G20.1, ZSCAN10, AC019129.1, CTB-2L9.1, PIK3R6, LINC03040, RPS27P14, AC079741.2, RP11-19G24.2, AC098614.1, FANCD2OS, RPL34P1, RP11-507M3.1, KCNK5,
RP11-25I15.1, ZNF157, RPL3P13, RP11-325E5.4, RP11-20O24.1, RP11-377K22.2, ATP1B4, SUN3, AC145141.1, P2RY10, RP11-345J4.6, DTHD1, RPL37P25, AC079922.2, STMND1, PBX4, RP11-347C18.1, RP11-415I12.1, NBPF17P, DBIP1, RP1-232L24.1, FTLP6, RUNX3, RP11-445N18.3, NEU4,
RP11-325O24.5, ARAP2, RP11-486A14.1, CALM1P1, MIA, UGT2B4, AC007347.1, RPL34P3, RPS7P6, RPL23AP69, RPL17P51, RP11-1079K10.1, ADAM1B, AC002075.4, RPL11P5, RP1-76C18.1, BATF, RP11-351E7.2, AC090602.2, RP3-476K8.4, ZEB2P1, RPS20P2, RPL34P31, SLIRP-OT1, CD247,
RP11-1085N6.1, RP11-10F11.4, RP11-496H15.2, RP11-553E24.1, RPL10P14, RP4-654H19.2, AC073610.5, SAP18P2, RPL23AP27, RPS27P22, EREG, RPL21P43, ELOBP2, RP11-339A11.1, RTKN2, AC093142.2, CTD-3214H19.12, RPL31P50, RP11-405L18.4, FASLG, CYP4B1, OR4A14P, COX7A2P2, RP11-543P15.1, RPS18P13,
RP11-1042B17.2, RP11-53I6.1, RP11-227H15.7, RP1-249H1.3, RPS20P1, AC013404.1, RP11-435F13.2, RPL32P28, WNT10A, RPL37AP8, RP11-216N21.2, RP4-633I8.3, PA2G4P4, AC013429.5, ASIC4, PTMAP8, AC098831.4, NBPF9, TPSB2, RP11-548H18.2, RPL34P6, RP11-79E3.1, AC093106.6, RPL36AP55, RP11-389O22.4,
AL928654.7, AL355480.4, CXCR6, EXD1, MAGEB10, RPL7P29, PIWIL1, RPL34P18, CTB-47B8.1, RP3-423B22.5, RPS15AP16, ICOS, AP006285.1, AP006285.2, RPS20P10, RPL12P47, RP11-69L16.5, NBPF2P, RP11-269C4.1, NCF1C, PLA2G2C, GJB2, CAPN8, RP11-57C19.2, RPL17P22,
RP11-6C10.1, CTD-2301A4.1, CALCB, AC079354.6, EIF4A1P13, CTB-1048E9.7, PAEP, RPS5P2, AC009413.2, RP11-195C7.2, ATP5MKP1, CYP2B7P, H3P44, SPATA31A7, SH2D2A, RP11-289K10.1, FAR2P3, RPS3AP42, RP11-543B16.1, HOPX, AC004953.1, RPL6P27, RPL30P5, RP11-302F12.4, RP11-388B24.4,
RP11-218F4.2, RPS27P23, RPL37P4, SNTN, BIK, EEF1DP6, RPL34P34, RP11-402L1.12, SLC36A3, CIR1P1, CREM, FAM178B, RPS3P1, LIN28B, RP11-147K6.2, HMGN2P10, STAT4, RP1-102E24.9, AC016691.2, RP11-360D2.2, RP11-438P9.1, RP11-1042B17.1, RP11-390K5.1, RPL7P60, AC079767.3,
ASNSP4, RP11-447H19.4, RP11-166B14.1, RPS17P2, ELOBP1, RP11-193H5.8, RPL23AP38, SNRPFP1, RP11-254A17.1, CDH1, AC093716.1, HECW1, IGHVII-23-1, RPL23AP73, TMPRSS3, AP000936.1, BARX2, RP11-174N3.4, RP11-644F5.15, TTLL9, RPL37P15, RP11-216P16.6, RP11-434J24.2, CYP17A1, RP11-360O19.5,
ENPP6, CD6, FDX1, RPS17P5, RPL23AP46, RPL41P2, ELOCP29, SLC39A5, RP11-120J4.1, CYCSP35, RP11-291H24.1, HNF1A, RPL23AP19, RPL21P13, C2orf80, RPL21P126, RPL31P28, NPM1P27, TMPRSS2, RPL36AP21, AC007383.6, RP5-1174J21.1, CD5, RP1-181J22.1, AP000354.2
